Disease: Clouston syndrome
Species: Mus musculus
Database: Rat Genome Database disease ontology annotations
Description: An ectodermal dysplasia that is characterized by abnormalities of the hair, nails, and skin, with the teeth and sweat glands being unaffected and that has material basis in heterozygous mutation in the GJB6 gene, which encodes connexin-30, on chromosome 13q12.
Identifier: DOID:14693
Synonyms: autosomal dominant hidrotic ectodermal dysplasia; Clouston's hidrotic ectodermal dysplasia; Clouston's syndrome; Clouston Hidrotic Ectodermal Dysplasia; ECTD2; ECTODERMAL DYSPLASIA 2, CLOUSTON TYPE
Parent terms: is a autosomal dominant disease; is a ectodermal dysplasia
Evidence codes: IAGP association of genotype and phenotype; ISO sequence orthology

Genes annotated directly (3):
- Eda (ectodysplasin-A): ISO from OMIA PMID:15500478
- Gjb6 (gap junction protein, beta 6): IAGP from MouseDO; ISO from OMIM; ISO from ClinVar PMID:10471490
- Foxi3 (forkhead box I3): ISO from OMIA PMID:15771734
